# B cell differentiation

Organism: Danio rerio
Source: FishEnrichr library Phenotype GeneRIF
Set type: genes linked to the term through PubMed papers that mention both

Genes (16):
192346, agtpbp1, cd79a, ebf3a, eps15l1a, etv7, fabp7a, id3, il7r, irx1a, klf7a, mab21l1, meis1b, neurog1, stmn4, tshr
